Organism: Canis lupus familiaris
Source: Gene Ontology annotations
Aspect: molecular function
Evidence codes: IEA electronic annotation

Genes annotated directly (1):
- PRUNE1: enables, IEA

GO term: exopolyphosphatase activity
Catalysis of the reaction: polyphosphate(n) + H2O = polyphosphate(n-1) + phosphate.
Identifier: GO:0004309
Parent terms: is a pyrophosphatase activity
